Relations of Homo sapiens SCARNA3 in curated interaction databases, through Pathway Commons

SCARNA3 interacts with SHMT2 (BioGRID) [PMID 22658674].